microRNA set: AGTR1
Species: Homo sapiens
Database: miEAA, NPInter precursor

microRNAs (2):
hsa-mir-181d hsa-mir-181c
